Organism: Schizosaccharomyces pombe
Source: PomBase single-locus phenotype annotations

Genes whose perturbation gives this phenotype (1):
- cyr1 (adenylate cyclase): cyr1delta (deletion, Enzyme assay data) PMID:1863602; cyr1delta (deletion, Enzyme assay data) PMID:2172964; git2-1 (partial_nucleotide_deletion, Not assayed or wild type, Enzyme assay data) PMID:1849107

Phenotype: abolished adenylyl cyclase activity
A molecular function phenotype in which adenylyl cyclase activity is absent.
Identifier: FYPO:0001869
Synonyms: abolished adenylate cyclase activity; adenylyl cyclase activity abolished
Parent terms: is a abolished catalytic activity; is a abnormal adenylyl cyclase activity
